# superoxide anion generation

Organism: Arabidopsis thaliana
Source: Gene Ontology annotations
Aspect: biological process
Evidence codes: IMP mutant phenotype

The enzymatic generation of superoxide, the superoxide anion O2- (superoxide free radical), or any compound containing this species, by a cell in response to environmental stress, thereby mediating the activation of various stress-inducible signaling pathways.

Genes annotated directly (1):
- XDH1 (xanthine dehydrogenase 1): acts upstream of or within, IMP PMID:15941399

Identifier: GO:0042554
Synonyms: superoxide release
Parent terms: is a superoxide metabolic process
